Organism: Homo sapiens
Source: DisGeNET, all sources
Class: Disease or Syndrome

Score 0.3 or more (2):
- PHYH (phytanoyl-CoA 2-hydroxylase)
- PEX7 (peroxisomal biogenesis factor 7)

Score below 0.1, mostly text-mined (7):
ALB, CAT, HSD17B4, S100A7, SCP2, TTR, PHYHIP

Disease: Refsum Disease
UMLS: C0034960
